gastrula embryo
Drosophila melanogaster, FlyEnrichr library Anatomy GeneRIF

Set type: genes linked to the term through PubMed papers that mention both

Genes (12):
aPKC, baz, dl, Nopp140, par-1, Pi3K92E, RhoGEF2, sna, sqh, T48, tnc, twi
